Gene set: purulent endophthalmitis
Species: Homo sapiens
Database: Harmonizome dataset DISEASES Text-mining Gene-Disease Association Evidence Scores
Set type: disease
Association: gene-disease associations from automated text-mining of biomedical literature
Measurement: association by text-mining

Genes (14):
FBXO7, ARHGEF16, IVD, CCNE1, NR0B1, PPT1, C4A, SAG, C5AR1, MUC5B, VEGFA, ITGA2, DECR1, CD4
